Organism: Rattus norvegicus
Source: Rat Genome Database disease ontology annotations
Evidence codes: ISO sequence orthology

Genes annotated directly (1):
- Celsr1 (cadherin, EGF LAG seven-pass G-type receptor 1): ISO from OMIM; ISO from ClinVar PMID:25741868

Disease: Lymphatic Malformation 9
An autosomal dominant disorder characterized by the onset of lower-extremity lymphedema in the first decades of life. Caused by heterozygous mutation in the CELSR1 gene on chromosome 22q13. (OMIM)
Identifier: DOID:9009156
Synonyms: CELSR1-RELATED CONDITION; LMPHM9
Parent terms: is a hereditary lymphedema
